Organism: Drosophila melanogaster
Source: Alliance of Genome Resources disease annotations
Evidence codes: IEA electronic annotation

Associated genes (1):
- aralar1 (aralar1): implicated via orthology, IEA based on SLC25A12 (Hsa)

Disease: Asperger syndrome
An autism spectrum disorder that is characterized by significant difficulties in social interaction, along with restricted and repetitive patterns of behavior and interests. It differs from other autism spectrum disorders by its relative preservation of linguistic and cognitive development.
Identifier: DOID:0050432
Synonyms: Asperger's disease; Asperger's diseases; Asperger's disorder; Asperger's syndrome; Asperger disease; Asperger disorder
Parent terms: is a autism spectrum disorder; is a syndrome
